SNRNP70 (Homo sapiens): relations recorded in MSigDB transcription factor motif sets

SNRNP70 has its expression controlled by HNF4A; MAX; MYC; NRF1.